microRNA set: GO0005861 troponin complex
Species: Homo sapiens
Database: miEAA, miRWalk GO mature

microRNAs (4):
- hsa-miR-335-5p
- hsa-miR-128-3p
- hsa-miR-106b-5p
- hsa-miR-375-3p
